Organism: Homo sapiens
Source: GeneSigDB
Tissue: Viral
Study organism: Human
Platform: Custom cDNA Array
Source paper: PMID 18959789, Table81

Genes (11):
A2M ATG5 FGG ITGAV LTA MAGI1 MAPK8IP3 NRXN2 PHKA2 SLC1A2 SLIT2

Signature: Viral_Zekri08_20genes
Table 8: Down regulated gene symbols and related pathway.
